# ZEB1-AS1

Organism: Homo sapiens
Source: Enrichr library lncHUB lncRNA Co-Expression
Set type: genes whose expression correlates most with the named gene across public RNA-seq samples
Resource: https://amp.pharm.mssm.edu/lnchub/

Genes (100):
GRAP2, SLC2A11, ENKD1, RSPH14, GALNT11, CCDC198, CD247, GLIS2, ZFP90, COG8, BIVM, HNF1B, EID2B, CD3E, EZH1, KANSL1L, PRKCQ, CBFA2T3, LEF1, ZNF19, COA5, CCR9, TRPC1, SULT1C4, MTRFR,
ANKS3, CREB5, ATP6AP1L, ZC4H2, MORN4, CD1B, TCF7, PREPL, POU3F3, PVRIG, EPM2AIP1, DNTT, TRAT1, SENP7, NINL, ADA, APBB1IP, CD8A, CD1A, BICC1, PITPNM2, CARF, ZFP2, IFT38, SH2D1A,
ELOVL4, TMIGD2, CD8B, CD3D, RCBTB2, LAT, TBC1D19, RAG2, PSIP1, RAG1, TFDP2, ZNF248, SH2B1, LIAT1, ZBED8, PKD2, ZNF382, CD1E, PJVK, TMEM42, LCK, TPK1, TRIM52, CCDC148, FAM218A,
ZBED11, PKHD1, PAX2, SEPTIN1, IFT80, CD1C, C16orf86, C17orf113, OR10R2, ZMAT1, SSBP2, PPP1R3E, FBXL2, ITM2B, ZNF280D, ZNF512, PTCRA, TIGD1, ZKSCAN7, ZAP70, ZFP1, BCL7A, DYNC2LI1, ARPP21, TTC32
